Relations of Homo sapiens SEPTIN5 in curated interaction databases, through Pathway Commons

SEPTIN5 interacts with ACAP3 (BioGRID) [PMID 33961781]; APP (IntAct/BioGRID) [PMID 21832049, 32814053]; ARF1 (IntAct) [PMID 30610939]; CDC42EP4 (IntAct/BioGRID) [PMID 26186194, 28514442, 33961781]; CDK5R1 (BioGRID) [PMID 18385322]; COPB2 (BioGRID) [PMID 35271311]; COPE (BioGRID) [PMID 35271311]; CUL4A (BioGRID) [PMID 32235678]; DDIT4L (IntAct/BioGRID) [PMID 32296183]; DFFA (BioGRID) [PMID 22939629]; ESR1 (IntAct/BioGRID) [PMID 31527615]; EXOC3 (HPRD) [PMID 9655500]; EXOC4 (HPRD) [PMID 9655500]; FGFR1 (IntAct/BioGRID) [PMID 35384245]; FGFR4 (IntAct/BioGRID) [PMID 35384245]; FMR1 (IntAct) [PMID 31413325]; GPM6A (BioGRID) [PMID 33961781]; HNRNPL (BioGRID) [PMID 28611215]; HRAS (BioGRID) [PMID 30442766]; KAT7 (IntAct/BioGRID/HPRD) [PMID 16169070]; KIDINS220 (BioGRID) [PMID 20680483]; KRAS (BioGRID) [PMID 30442766]; LSM8 (BIND/IntAct/BioGRID/HPRD) [PMID 15231747]; MAGEA2 (IntAct/BioGRID) [PMID 24722188, 32296183]; MAGEA2B (IntAct/BioGRID) [PMID 24722188, 32296183].
SEPTIN5 interacts with MAPK6 (IntAct/BioGRID) [PMID 21900206]; MAPT (IntAct) [PMID 35063084]; MAX (IntAct) [PMID 20195357]; MRPL12 (IntAct/BioGRID) [PMID 28514442, 33961781]; MYOG (IntAct/BioGRID) [PMID 24722188]; NCOR1 (IntAct) [PMID 32814053]; NRAS (BioGRID) [PMID 30442766]; PFN2 (IntAct/BioGRID/HPRD) [PMID 16169070]; PLEKHF2 (IntAct/BioGRID) [PMID 21516116]; PRKN (IntAct/BioGRID/HPRD) [PMID 11078524, 14559152, 16714300, 18845538, 24722188, 29180628]; RYBP (IntAct) [PMID 32814053]; SEPTIN1 (IntAct/BioGRID) [PMID 24722188, 25416956, 26186194, 28514442, 32296183, 33961781]; SEPTIN10 (IntAct/BioGRID) [PMID 22939629, 25416956, 26344197, 28514442, 33961781, 34079125]; SEPTIN11 (IntAct/DIP/BioGRID) [PMID 16767699, 18330356, 22939629, 26344197, 32296183, 33961781 and 1 more]; SEPTIN12 (IntAct/BioGRID) [PMID 26186194, 28514442, 31515488, 32296183, 32814053, 33961781]; SEPTIN14 (BioGRID) [PMID 33961781]; SEPTIN2 (IntAct/DIP/BioGRID/HPRD) [PMID 9655500, 10321247, 18330356, 24722188, 25416956, 26344197 and 5 more]; SEPTIN3 (IntAct/BioGRID) [PMID 26186194, 28514442, 33961781]; SEPTIN4 (BIND/IntAct/HPRD) [PMID 15214843]; SEPTIN6 (IntAct/DIP/BioGRID) [PMID 18330356, 24722188, 25416956, 26186194, 26344197, 28514442 and 2 more]; SEPTIN7 (IntAct/DIP/BioGRID/HPRD) [PMID 9655500, 18330356, 26344197, 28514442, 33961781, 35271311]; SEPTIN8 (BIND/IntAct/BioGRID/HPRD) [PMID 12023038, 12909369, 15214843, 16767699, 26344197, 35271311]; SEPTIN9 (BioGRID) [PMID 35271311]; SNAP25 (IntAct) [PMID 30610939]; SNCA (BioGRID) [PMID 36634849].
SEPTIN5 interacts with SND1 (BioGRID) [PMID 35831314]; SPG21 (IntAct/BioGRID) [PMID 32296183]; STX1A (HPRD) [PMID 10321247]; STX4 (BioGRID/HPRD) [PMID 11880646]; TP53 (IntAct) [PMID 34591612]; TRIM67 (BioGRID) [PMID 36215168]; ZC3HC1 (BioGRID) [PMID 33961781].